Shwartzman phenomenon
Rattus norvegicus, Rat Genome Database disease ontology annotations

Hemorrhagic necrosis that was first demonstrated in rabbits with a two-step reaction, an initial local (intradermal) or general (intravenous) injection of a priming endotoxin (ENDOTOXINS) followed by a second intravenous endotoxin injection (provoking agent) 24 h later. The acute inflammation damages the small blood vessels. The following intravascular coagulation leads to capillary and venous THROMBOSIS and NECROSIS. Shwartzman phenomenon can also occur in other species with a single injection of a provoking agent, and during infections or pregnancy. Its susceptibility depends on the status of IMMUNE SYSTEM, coagulation, FIBRINOLYSIS, and blood flow.

Identifier: DOID:3825
Synonyms: Schwartzman Phenomenon; Schwartzman Reaction; Schwartzman reactions; Shwartzman reaction
Parent terms: is a vascular hemostatic disease; is a vasculitis
Evidence codes: ISO sequence orthology

Genes annotated directly (2):
- Il10 (interleukin 10): ISO PMID:7593621
- Il6 (interleukin 6): treatment, ISO PMID:1381315
